Organism: Danio rerio
Source: Gene Ontology annotations
Aspect: molecular function
Evidence codes: IBA biological aspect of ancestor; IEA electronic annotation; ISS sequence or structural similarity

Genes annotated directly: enables, IEA (61):
cdc42l2, cracr2aa, cracr2ab, kras, nras, rab11a, rab14l, rab19, rab20, rab21, rab26, rab27b, rab31, rab33bb, rab35a, rab3b, rab3c, rab3da, rab3db, rab40b, rab44, rab5aa, rab5b, rab9b, rabl2,
rabl3, rac1l, rap1ab, rap1b, rap2aa, rap2ab, rasd2a, rasef2, rasl11a, rasl11b, rasl12, rerg, rergla, rhoaa, rhoab, rhoac, rhobtb1, rhobtb2a, rhobtb2b, rhobtb4, rhocb, rhoga, rhogc, rhoh, rhoj,
rhoua, rhoub, rnd1a, rnd2, sar1aa, si:ch211-133l11.10, si:dkey-16l2.16, si:dkeyp-59c12.1, zgc:112183, zgc:171704, zgc:55558

Genes annotated directly: enables, IBA (14):
- gnas (GNAS complex locus)
- gng4 (G protein subunit gamma 4)
- gngt2b (G protein subunit gamma transducin 2b)
- gna15.2 (G protein subunit alpha 15, tandem duplicate 2)
- gngt1 (G protein subunit gamma transducin 1)
- gna12b
- gng14 (G protein subunit gamma 14)
- si:ch211-286b5.5 (si:ch211-286b5.5)
- si:dkey-204f11.64 (si:dkey-204f11.64)
- gnaq (G protein subunit alpha q)
- gna11a (G protein subunit alpha 11a)
- gng10 (G protein subunit gamma 10)
- gna14a (G protein subunit alpha 14a)
- gna15.4 (G protein subunit alpha 15, tandem duplicate 4)

Genes annotated directly: enables, IEA; ISS (4):
- rab13 (RAB13, member RAS oncogene family)
- rab18b (RAB18B, member RAS oncogene family)
- rab4a (RAB4a, member RAS oncogene family)
- rab4b (RAB4B, member RAS oncogene family)

GO term: G protein activity
A molecular function regulator that cycles between active GTP-bound and inactive GDP-bound states. In its active state, binds to a variety of effector proteins to regulate cellular processes. Intrinsic GTPase activity returns the G protein to its GDP-bound state. The return to the GDP-bound state can be accelerated by the action of a GTPase-activating protein (GAP).
Identifier: GO:0003925
Synonyms: signaling G protein activity
Parent terms: is a GTPase activity; is a molecular function regulator activity
